# negative regulation of epithelial cell migration

Organism: Macaca mulatta
Source: Gene Ontology annotations
Aspect: biological process
Evidence codes: IEA electronic annotation; ISS sequence or structural similarity

Any process that stops, prevents, or reduces the frequency, rate or extent of epithelial cell migration.

Genes annotated directly (1):
- OMA1 (OMA1 zinc metallopeptidase): involved in, ISS

Genes annotated directly: involved in, IEA (10):
- ADIPOR1 (adiponectin receptor 1)
- DUSP10 (dual specificity phosphatase 10)
- PTPRG (protein tyrosine phosphatase receptor type G)
- MCC (MCC regulator of WNT signaling pathway)
- EVL (Enah/Vasp-like)
- DAB2IP (DAB2 interacting protein)
- CORO1C (coronin 1C)
- IL4 (interleukin 4)
- PTPRR (protein tyrosine phosphatase receptor type R)
- PTPN23 (protein tyrosine phosphatase non-receptor type 23)

Identifier: GO:0010633
Parent terms: is a regulation of epithelial cell migration; is a negative regulation of cell migration; is a negative regulation of multicellular organismal process
Regulates: negatively regulates epithelial cell migration
